# COX10-AS1

Organism: Homo sapiens
Source: miEAA, NPInter precursor

microRNAs (7):
- hsa-mir-107
- hsa-mir-150
- hsa-mir-196a-2
- hsa-mir-411
- hsa-mir-448
- hsa-mir-6807
- hsa-mir-98
